# glucose homeostasis

Organism: Sus scrofa
Source: Gene Ontology annotations
Aspect: biological process
Evidence codes: IBA biological aspect of ancestor; IEA electronic annotation; ISS sequence or structural similarity

Any process involved in the maintenance of an internal steady state of glucose within an organism or cell.

Genes annotated directly (5):
- BGLAP (bone gamma-carboxyglutamate protein): involved in, ISS
- FBN1 (fibrillin 1): involved in, ISS; IBA
- INS (insulin): involved in, IBA; IEA
- RFX6 (regulatory factor X6): involved in, IBA; IEA
- STAT3 (signal transducer and activator of transcription 3): involved in, ISS

Genes annotated directly: involved in, IEA (33):
ADRA2A, ALOX5, APPL2, CCN4, CEBPA, CMKLR2, CRTC2, CRY1, CRY2, DUSP29, G6PC2, GUCA2B, HNF4A, MCU, MLXIPL, MTNR1B, NEUROD1, NGFR, NR1H4, OAS1, PDK2, PDK4, PYGL, RBP4, RPH3AL,
RPS6, RRAGA, SESN3, SLC8B1, STK11, TCF7L2, TSC22D4, WFS1

Genes annotated directly: involved in, IBA (4):
ASPSCR1, FBN2, FBN3, HECTD4

Genes annotated directly: involved in, ISS; IEA (4):
- HCRTR2 (hypocretin receptor 2)
- SOX4 (SRY-box transcription factor 4)
- PRKAA2 (protein kinase AMP-activated catalytic subunit alpha 2)
- GCG (glucagon)

Genes annotated directly: involved in, IEA; ISS (4):
- IL6 (interleukin 6)
- KCNB1 (potassium voltage-gated channel subfamily B member 1)
- LEPR (leptin receptor)
- PRKAA1 (protein kinase AMP-activated catalytic subunit alpha 1)

Further genes annotated to more specific terms (35):
RACK1, OGT, HKDC1, LRRC8D, PIK3R1, GCKR, PTPRN2, MIR320, PIK3R2, FOXK1, SLC12A7, AGER, ATF2, UCP2, HIF1A, CARTPT, USF2, PCK1, GPER1, FOXK2, CYP7A1, NR1D1, ARRB1, KAT5, RPTOR,
FSHB, ERN1, HK2, RAB11FIP2, FSHR, HK3, HK1, PTPRN, USF1, LRRC8A

Identifier: GO:0042593
Parent terms: is a carbohydrate homeostasis
Child terms with annotated genes: intracellular glucose homeostasis (43)
